GO term: nuclear chromosome
Species: Saccharomyces cerevisiae S288C
Database: Gene Ontology annotations
Description: A chromosome that encodes the nuclear genome and is found in the nucleus of a eukaryotic cell during the cell cycle phases when the nucleus is intact.
Identifier: GO:0000228
Parent terms: is a chromosome; part of nuclear lumen
Child terms with annotated genes: condensed nuclear chromosome (35); GINS complex (4); Swr1 complex (15); COMA complex (4); nuclear origin of replication recognition complex (6); epsilon DNA polymerase complex (4); nucleolar chromatin (4); Ino80 complex (16); Swi5-Sfr1 complex (2); Slx1-Slx4 complex (2); Set3 complex (8); nuclear replication fork (41); Rpd3L-Expanded complex (26); Sin3-type complex (21); CMG complex (11)
Aspect: cellular component
Evidence codes: IBA biological aspect of ancestor; IDA direct assay; IEA electronic annotation; NAS non-traceable author statement

Genes annotated directly (20):
- SAE3 (Sae3p): located in, IDA PMID:15620352
- CTF4 (chromatin-binding protein CTF4): located in, IDA PMID:11287619
- CST9 (SUMO ligase CST9): located in, IDA PMID:10943844
- RAP1 (DNA-binding transcription factor RAP1): located in, IDA PMID:11455386
- SPO16 (Spo16p): is active in, IDA PMID:30566683
- REP1: is active in, IDA PMID:37812641
- REP2: is active in, IDA PMID:37812641
- RAD51 (recombinase RAD51): located in, IDA PMID:11459983
- MSH2 (mismatch repair ATPase MSH2): located in, IDA PMID:10882115
- SLX4 (Slx4p): located in, NAS PMID:16267268
- SLX1 (endonuclease): located in, NAS PMID:16267268
- MOT1 (DNA-binding ATPase): located in, IDA PMID:11880621
- NDT80 (transcription factor NDT80): is active in, IBA | located in, IDA PMID:11035815
- MSH5 (MutS family protein MSH5): located in, IDA PMID:8001134
- SPO11 (DNA topoisomerase (ATP-hydrolyzing)): is active in, IBA
- MSH4 (MutS family protein MSH4): located in, IDA PMID:11454751
- MEI5 (Mei5p): located in, IDA PMID:15620352
- LCD1 (Lcd1p): located in, IDA PMID:11983176
- SKI8 (SKI complex subunit WD repeat protein SKI8): located in, IDA PMID:14992724
- RAD52 (recombinase RAD52): located in, IDA PMID:12766777

Genes annotated directly: located in, IEA (4):
- MUS81 (Mus81p)
- PSF2 (DNA replication protein PSF2)
- SFH1 (Sfh1p)
- SNF5 (Snf5p)

Complexes and other annotated entities (2):
- SLX1-SLX4 structure-specific endonuclease complex: located in, NAS PMID:16267268
- MEI5-SAE3 recombination assembly factor complex: located in, IDA PMID:15620352

Further genes annotated to more specific terms (139):
ACT1 AME1 ARP10 ARP4 ARP5 ARP6 ARP8 ASH1 BDF1 CDC45 CHD1 CPR1 CSM3 CTF18 CTF19 CTI6 DDC1 DEP1 DIA2 DMC1 DOT6 DPB2 DPB3 DPB4 EAF3
ECM11 ECO1 FUN19 GMC2 GRC3 HAT2 HCS1 HED1 HOP1 HOP2 HOS2 HOS4 HST1 IES1 IES2 IES3 IES4 IES5 IES6 INO80 ISW1 MCD1 MCM10 MCM2 MCM21
MCM3 MCM4 MCM5 MCM6 MCM7 MEC3 MEI4 MMS4 MND1 MRC1 MSI1 NHP10 OKP1 ORC1 ORC2 ORC3 ORC4 ORC5 ORC6 PDS5 PHO23 PIF1 POL1 POL12 POL2
POL3 POL31 POL32 PRI1 PRI2 PSF1 PSF3 RAD17 RAD50 RCO1 REC102 REC104 REC107 REC114 REC8 RED1 RFA1 RFA2 RFA3 RIO1 RMI1 RPD3 RRM3 RVB1 RVB2
RXT2 RXT3 SAP30 SAS5 SDS3 SET3 SET4 SIF2 SIN3 SLD5 SMT3 SNT1 SPO22 STB1 STB2 STB6 SWC3 SWC4 SWC5 SWC7 SWR1 TAF14 TOD6 TOF1 TOP2
TOS4 UBC9 UBP10 UBP12 UME1 UME6 VPS71 VPS72 WTM1 WTM2 YAF9 YOR338W ZIP1 ZIP2
